# Glycine Agents

Organism: Homo sapiens
Source: Harmonizome dataset CTD Gene-Chemical Interactions
Set type: chemical
Association: gene-chemical associations by manual literature curation
Measurement: association by literature curation

Genes (8):
- GLRA1 (glycine receptor alpha 1)
- ACTA2 (actin alpha 2, smooth muscle)
- TGFB1 (transforming growth factor beta 1)
- CYP11A1 (cytochrome P450 family 11 subfamily A member 1)
- STAR (steroidogenic acute regulatory protein)
- CFTR (CF transmembrane conductance regulator)
- DLX2 (distal-less homeobox 2)
- NES (nestin)

Link: http://ctdbase.org/detail.go?type=chem&acc=D018684
